Gene set: Midbrain trigeminal nucleus
Species: Mus musculus
Database: Enrichr library Allen Brain Atlas
Set type: genes expressed above or below the brain average in a brain structure
Resource: http://www.brain-map.org/

Up-regulated or higher (301):
Acadl, Acly, Acsl1, Adamts2, Adamtsl2, Aida, AKR1C3, Alg10, Alg2, Amigo2, Amigo3, Amn1, Angptl3, Apba1, Apc2, Armcx6, As3mt, Asb4, Asgr2, Asl, Atic, Atp11a, Avil, Avl9, B3gat3,
Batf, Bcam, Bcap31, Bean1, Btnl9, C16ORF58, C21ORF2, C5ORF15, Cacna1b, Cacybp, Calcb, Calcr, Cast, Cbfb, Ccdc17, Ccdc51, Cd151, Cdh22, Cds2, Cep164, Cep170, Cept1, Cfl2, Cgref1, Chrnb3,
Chst8, Cldn16, Cldn23, Clec12b, Coasy, Commd9, Copg2, Coro2a, Cpne3, Crat, Dad1, Dbh, Ddc, Degs1, Dennd1b, Dgcr2, Dguok, Dipk1a, Dmxl1, Dnaaf10, Dnpep, Dock11, Dop1a, Dsg3, Dtl,
E4f1, Ebpl, Eea1, Eef1e1, Ehd4, Eif3f, Eya3, Fam120c, Fam3b, Fancm, Fen1, Fgfr1, Fignl1, Foxj3, Fstl5, Fto, Fyttd1, Gadd45gip1, Gal, Galnt12, Ghdc, Gkap1, Gnai2, Gnpnat1, Gpr176,
Gpx3, Gsdmd, Gsdme, Gsto1, Gtse1, H13, Hcrtr1, Heatr5a, Hectd3, Hjurp, Hmgcll1, Hnf4g, Hpse, Hsdl1, Hspb8, Idh1, Ido1, Igsf5, Il12a, Insc, Irx4, Isl2, Isyna1, Itga8, Jag2,
Jak1, Kank4, Kcna7, Kcnb2, Kcnj1, Kcnk18, Kdm5d, KIAA0430, Klk14, Krt16, Larp4, Lims1, Lmf1, Lrrtm2, Lrsam1, Lsm5, Maoa, Mapkapk3, Marchf8, Mavs, Mcam, Mettl16, Mettl27, Mif, Mkrn3,
Mnx1, Mospd2, Mrgpre, Mrpl10, Mrpl33, Mrpl41, Mto1, Mvd, Myo1e, Naglu, Nanos3, Nenf, Ngfr, Nhlh2, Npas1, Nr0b2, Nsdhl, Nt5c1a, Nup205, Nup35, Nynrin, Odf1, Osgin2, Ovch2, Ovgp1,
P2ry13, Pafah1b3, Pak4, Panx1, Papss1, Paqr5, Parvb, Pcbd1, Pcdhgc4, Pcgf5, Pdcd6ip, Pdcl2, Pdcl3, Peg10, Pfdn4, Pgm1, Phf1, Phox2a, Pigp, Plcd1, Plekhh2, Plekhn1, Plpp4, Plxna1, Pm20d1,
Rpa2, Polr2m, Ppef1, Ppil3, Ppm1j, Ppp2r2d, Prdx1, Prkar2a, Prkn, Psme2, Ptgr2, Ptov1, Rab33b, Rac3, Rbms3, Rcan3, Rgs17, Rida, Rimklb, Rlim, RNF113A, Rpl37a, Rps18, Rps20, Rps26,
Rraga, Rtkn2, S100a10, S100a13, S100a8, S100a9, S1pr3, Sall1, Sc5d, Scgb3a1, Scml4, Scrib, Scrt2, Sec23a, Sec24b, Septin2, Sfxn4, Slc10a4, Slc18a2, Slc22a5, Slc31a1, Slc35e3, Slc6a2, Smad9, Sncg,
Sod1, Sox9, Sp1, Spaca3, Specc1l, Stbd1, Susd3, Sytl1, T, Taf4, Taf5, Tbc1d9b, Tecta, Timm17a, Tmed10, Tmem117, Tmx3, Trappc4, Trim36, Trim7, Trpv6, Tspan12, Tspan6, Ttc16, Ttc23l,
Ttc9c, Ttll10, Tuft1, Tyr, Tysnd1, Ubfd1, Ugt1a6a, Ugt2a2, Unc5cl, Usp14, Usp34, Usp5, Usp9x, Vamp4, Vegfd, Washc4, Wdr11, Whamm, Wnt2, Wnt4, Wnt6, Yars2, Yipf2, Zfp423, Zfp512,
ZNF471

Down-regulated or lower (300):
Cldn6, Hivep2, Pnmt, Fam171a2, Uggt2, Samd5, Dera, Pah, Rpp40, Slc44a3, Gngt1, Egfl6, Olah, UGT2B10, Col22a1, Rcn3, Ermap, Clec4g, Hacd4, Mei1, Yap1, Ticam1, Prss23, Casp8ap2, Plek,
Ucp2, Gfpt2, Uhrf1, Ankrd34a, Itga11, Sypl2, Lyg1, Zfpl1, C1QTNF9B, Tex28, Slc10a1, Zcchc9, Apoc2, Tfpi, Scn3a, ZNF616, C17ORF67, Hgfac, Ebp, Tas2r146-ps1, Dpep1, Slc25a32, Foxr1, Actr5, Dcxr,
Lpar5, Myl12b, Mab21l3, Dmbt1, Crp, Zfp354a, Ccnb1, Cry1, Polr3f, Ubl4a, Rspo3, Tmem181a, Fbxo6, Cd86, Mmp21, Cnga2, Panx3, Spmap2l, Aspn, Gp6, OR2T8, Boll, Fhit, Tssk4, Or5i1, Scgb3a2,
Naa20, Rabl2, Tap2, Mcm3, Klhl3, Il34, Zfp346, A4galt, Dnajb11, Bnip2, Arg1, Ciao3, Hs1bp3, Trib3, Nlrp5, Zfp608, Crabp1, Lect2, Pkn2, Zfp865, Mmrn1, Gpx8, Saa1, Trat1, Anxa13,
Enox1, Rlbp1, Osgin1, Retn, Dpt, Mogat2, OR11L1, Maml3, Epcam, Slc14a2, Cchcr1, Lmbrd1, Inmt, Mpzl2, Farp2, Slc6a14, Npbwr1, Mid1ip1, Arx, Adm, Sh3yl1, Spic, Nop16, Matn2, Zfp507,
C1ORF54, Trpc7, UGT1A3, Grap, Tnfaip8l1, Clca1, Cwf19l1, Dctpp1, Bspry, Fcgr2b, Habp2, KIAA1751, Mybpc2, Kmo, Nid2, Or10p1, Pard6g, Il22ra1, Ube2t, Rad51ap1, Tmem119, C9ORF40, Grap2, Dhrs7c, Nxnl1,
Scube3, Aup1, Rspo4, Cwc15, Spam1, Lrp5, Zbtb33, LOC101929327, Tmem245, Zswim3, L3mbtl3, Zdhhc6, Senp1, Anpep, Mettl22, Serpinc1, Fmo1, Zfp551, Krt84, Vps16, Nfu1, Or51b6, Mfap2, Mgat1, Lrrc40,
Rnf40, Otud6a, Zswim1, Gpr35, Rmnd5b, Ankrd2, CYP3A5, Mpg, Cd37, Hk3, Tcl1, Slc13a1, Glod5, Rad9b, Or52i2, Il2rb, Gnmt, Cdh1, Smtn, Ttll3, Ggt1, Clec4a2, Nat8, Lrr1, Zmat5,
Acot8, Trpm6, Dph3, Lcn6, Mfrp, Hoxa7, Il18, Tktl2, Rasl11a, Sgce, Surf6, Ydjc, Slc33a2, Cxcl13, Alg3, Eepd1, Muc15, Gnrhr, Ccn4, Hoxc12, Mtfr1, Lair1, Cd36, Cd96, Amacr,
Eif4ebp2, Pdc, Ly6g5c, Gbp7, Atf7ip2, Rbm39, Terb1, Fhl5, Matn4, Isx, Meltf, Prelid2, Eddm3b, Tmt1b, Cinp, Col19a1, Nemp1, UGT2B7, Pigw, Cfb, Ercc8, Mrpl14, Gprasp3, Zdhhc4, Dnase2a,
Nup133, Marchf1, Ap4m1, Rangrf, Angpt2, Alppl2, DEFB116, Uqcrq, Ppef2, Rbm4b, Tram2, Psmb8, Necap2, Bet1, Duoxa1, Taar6, Mgst1, Wipf1, Slc44a4, C2ORF88, Fance, H2ac15, Cpa1, Cradd, Myom3,
Tmem185b, Zg16, Mb, Cripto, Cxcl17, Pdgfd, Slc39a12, Tagln2, Asb6, Alg9, Plekhg6, Slc66a1, Peli1, Plek2, Mbl2, Svbp, Adpgk, Peli3, Alx1, Slc6a19, Bcl7c, Cimap1a, Fgfbp3, ZNF613
